Organism: Homo sapiens
Source: GenCC gene-disease validity submissions

Genes (2):
- ZFP36L1 (ZFP36 like 1 zinc finger CCCH-type): limited (autosomal recessive, PanelApp Australia) PMID:22367205 PMID:34611029
- ZFP36L2 (ZFP36 like 2 zinc finger CCCH-type): limited (unknown, Labcorp Genetics (formerly Invitae)) PMID:15342461 PMID:29408237

Disease: oocyte maturation defect 13
Identifier: MONDO:0859330
